Organism: Homo sapiens
Source: MSigDB 2026.2.Hs, GO molecular function

Members (35):
ERBB3 DGKQ CCL5 ALKAL1 NRG1 HTR2A EGFR NRG3 ANGPT4 ALK ERCC6 ALKAL2 PRKCD VEGFA PAK2 BTC AREG CD24 EGF PIM1 NGF GHRL GREM1 EREG HBEGF
SRC LTK STAP1 EFNA5 ABI1 IL6ST GRM5 AFAP1L2 AGRN GHR

Gene set: GOMF_PROTEIN_TYROSINE_KINASE_ACTIVATOR_ACTIVITY
protein tyrosine kinase activator activity
Exact source: GO:0030296
